Galactokinase deficiency
Homo sapiens, Enrichr library Rare Diseases AutoRIF Gene Lists

Set type: genes associated with a disease
Resource: https://amp.pharm.mssm.edu/geneshot/

Genes (145):
- CASP3 (caspase 3)
- GALT (galactose-1-phosphate uridylyltransferase)
- ARC (activity regulated cytoskeleton associated protein)
- TTL (tubulin tyrosine ligase)
- OTC (ornithine transcarbamylase)
- G6PD (glucose-6-phosphate dehydrogenase)
- SCD (stearoyl-CoA desaturase)
- DDIT3 (DNA damage inducible transcript 3)
- PTS (6-pyruvoyltetrahydropterin synthase)
- SLC25A13 (solute carrier family 25 member 13)
- RHO (rhodopsin)
- ACR (acrosin)
- BIRC3 (baculoviral IAP repeat containing 3)
- GAL (galanin and GMAP prepropeptide)
- NODAL (nodal growth differentiation factor)
- AMBP (alpha-1-microglobulin/bikunin precursor)
- CA2 (carbonic anhydrase 2)
- CAD (carbamoyl-phosphate synthetase 2, aspartate transcarbamylase, and dihydroorotase)
- TNF (tumor necrosis factor)
- NPC1 (NPC intracellular cholesterol transporter 1)
- RPE (ribulose-5-phosphate-3-epimerase)
- C6 (complement C6)
- SPR (sepiapterin reductase)
- TK1 (thymidine kinase 1)
- APOB (apolipoprotein B)
- HBA1 (hemoglobin subunit alpha 1)
- S100A8 (S100 calcium binding protein A8)
- GK (glycerol kinase)
- GLIPR1 (GLI pathogenesis related 1)
- ANKAR (ankyrin and armadillo repeat containing)
- ACADM (acyl-CoA dehydrogenase medium chain)
- PGM1 (phosphoglucomutase 1)
- PDPK1 (3-phosphoinositide dependent protein kinase 1)
- VIP (vasoactive intestinal peptide)
- MTOR (mechanistic target of rapamycin kinase)
- ATF4 (activating transcription factor 4)
- COLQ (collagen like tail subunit of asymmetric acetylcholinesterase)
- INA (internexin neuronal intermediate filament protein alpha)
- ANXA1 (annexin A1)
- SELL (selectin L)
- NOX1 (NADPH oxidase 1)
- C3 (complement C3)
- AGA (aspartylglucosaminidase)
- APC (APC regulator of Wnt signaling pathway)
- MARS1 (methionyl-tRNA synthetase 1)
- MTHFR (methylenetetrahydrofolate reductase)
- AMH (anti-Mullerian hormone)
- POLE (DNA polymerase epsilon, catalytic subunit)
- TG (thyroglobulin)
- GAN (gigaxonin)
- EPB41L2 (erythrocyte membrane protein band 4.1 like 2)
- LPO (lactoperoxidase)
- PITX3 (paired like homeodomain 3)
- SORD (sorbitol dehydrogenase)
- SRI (sorcin)
- TERT (telomerase reverse transcriptase)
- PDE6A (phosphodiesterase 6A)
- CYP19A1 (cytochrome P450 family 19 subfamily A member 1)
- EPB41L1 (erythrocyte membrane protein band 4.1 like 1)
- ABO (ABO, alpha 1-3-N-acetylgalactosaminyltransferase and alpha 1-3-galactosyltransferase)
- GALK1 (galactokinase 1)
- FOXE3 (forkhead box E3)
- HSPA5 (heat shock protein family A (Hsp70) member 5)
- PMM2 (phosphomannomutase 2)
- IL11 (interleukin 11)
- GPI (glucose-6-phosphate isomerase)
- SPARC (secreted protein acidic and cysteine rich)
- NCAM1 (neural cell adhesion molecule 1)
- CYP26B1 (cytochrome P450 family 26 subfamily B member 1)
- SP1 (Sp1 transcription factor)
- GALP (galanin like peptide)
- HP (haptoglobin)
- FASLG (Fas ligand)
- LAT (linker for activation of T cells)
- TYR (tyrosinase)
- GAR1 (GAR1 ribonucleoprotein)
- MAP1B (microtubule associated protein 1B)
- PAH (phenylalanine hydroxylase)
- CCL4 (C-C motif chemokine ligand 4)
- C2 (complement C2)
- GALM (galactose mutarotase)
- B4GALT7 (beta-1,4-galactosyltransferase 7)
- ABCC8 (ATP binding cassette subfamily C member 8)
- CIT (citron rho-interacting serine/threonine kinase)
- RAN (RAN, member RAS oncogene family)
- NES (nestin)
- EPCAM (epithelial cell adhesion molecule)
- VIT (vitrin)
- FRY (FRY microtubule binding protein)
- IL11RA (interleukin 11 receptor subunit alpha)
- CEACAM5 (CEA cell adhesion molecule 5)
- ST8SIA2 (ST8 alpha-N-acetyl-neuraminide alpha-2,8-sialyltransferase 2)
- SHBG (sex hormone binding globulin)
- UBC (ubiquitin C)
- PRKCG (protein kinase C gamma)
- GK2 (glycerol kinase 2)
- IGFBP3 (insulin like growth factor binding protein 3)
- IDS (iduronate 2-sulfatase)
- KIT (KIT proto-oncogene, receptor tyrosine kinase)
- PDE6D (phosphodiesterase 6D)
- CYP26A1 (cytochrome P450 family 26 subfamily A member 1)
- ALG9 (ALG9 alpha-1,2-mannosyltransferase)
- PDK1 (pyruvate dehydrogenase kinase 1)
- APOA1 (apolipoprotein A1)
- NOS2 (nitric oxide synthase 2)
- ICAM1 (intercellular adhesion molecule 1)
- FAS (Fas cell surface death receptor)
- BTC (betacellulin)
- CASP1 (caspase 1)
- MAF (MAF bZIP transcription factor)
- POLK (DNA polymerase kappa)
- EIF4E (eukaryotic translation initiation factor 4E)
- CD109 (CD109 molecule)
- MAL (mal, T cell differentiation protein (MAL blood group))
- POMC (proopiomelanocortin)
- AKT1 (AKT serine/threonine kinase 1)
- PDE6G (phosphodiesterase 6G)
- PGC (progastricsin)
- BMP15 (bone morphogenetic protein 15)
- ANG (angiogenin)
- CD4 (CD4 molecule)
- PON1 (paraoxonase 1)
- DLD (dihydrolipoamide dehydrogenase)
- COL1A1 (collagen type I alpha 1 chain)
- ABR (ABR activator of RhoGEF and GTPase)
- BOLL (boule RNA binding protein)
- AKR1B1 (aldo-keto reductase family 1 member B)
- CTNS (cystinosin, lysosomal cystine transporter)
- GALE (UDP-galactose-4-epimerase)
- COIL (coilin)
- TF (transferrin)
- CYBA (cytochrome b-245 alpha chain)
- CAST (calpastatin)
- MARCO (macrophage receptor with collagenous structure)
- BAD (BCL2 associated agonist of cell death)
- BAMBI (BMP and activin membrane bound inhibitor)
- MYC (MYC proto-oncogene, bHLH transcription factor)
- SEMA7A (semaphorin 7A (JohnMiltonHagen blood group))
- IMPA1 (inositol monophosphatase 1)
- MGAT1 (alpha-1,3-mannosyl-glycoprotein 2-beta-N-acetylglucosaminyltransferase)
- HSP90AA1 (heat shock protein 90 alpha family class A member 1)
- TOP2A (DNA topoisomerase II alpha)
- PDE6B (phosphodiesterase 6B)
- HMOX1 (heme oxygenase 1)
- PTH (parathyroid hormone)
